PMC7940623-41467 2021 21725 MOESM11 ESM.xlsx-Extended Data Table 9 regulons-HOXB5 HOXB5
Homo sapiens, Enrichr library Rummagene transcription factors

Study: PMC7940623
Set type: gene sets mined from supplementary tables of open-access papers
Resource: https://rummagene.com/

Genes (15):
DUSP6 HOXB2 HOXB5 KCNAB1 KCNIP1 KCNMA1 LYPD6B PAX2 PDE11A PDE7A RUNX2 SLC46A1 SPOCK3 ST8SIA3 TM7SF2
